Gene list: janus
Organism: Homo sapiens
Source: Harmonizome dataset GeneRIF Biological Term Annotations
Set type: biological term
Association: gene-biological term associations from literature-supported statements describing functions of genes
Measurement: association by literature curation

Genes (59):
- ABL1 (ABL proto-oncogene 1, non-receptor tyrosine kinase)
- ADAMTS4 (ADAM metallopeptidase with thrombospondin type 1 motif 4)
- ADIPOQ (adiponectin, C1Q and collagen domain containing)
- AGT (angiotensinogen)
- ASGR1 (asialoglycoprotein receptor 1)
- BCR (BCR activator of RhoGEF and GTPase)
- BRCA1 (BRCA1 DNA repair associated)
- CCL2 (C-C motif chemokine ligand 2)
- CD177 (CD177 molecule)
- CD9 (CD9 molecule)
- CHRNA4 (cholinergic receptor nicotinic alpha 4 subunit)
- CHRNB2 (cholinergic receptor nicotinic beta 2 subunit)
- CSF2 (colony stimulating factor 2)
- CSF3 (colony stimulating factor 3)
- EGFR (epidermal growth factor receptor)
- ESR1 (estrogen receptor 1)
- GH1 (growth hormone 1)
- HNRNPA1 (heterogeneous nuclear ribonucleoprotein A1)
- IDH1 (isocitrate dehydrogenase (NADP(+)) 1)
- IFNB1 (interferon beta 1)
- IFNG (interferon gamma)
- IGF1 (insulin like growth factor 1)
- IL13 (interleukin 13)
- IL4R (interleukin 4 receptor)
- IL6 (interleukin 6)
- IL6ST (interleukin 6 cytokine family signal transducer)
- JAK1 (Janus kinase 1)
- JAK2 (Janus kinase 2)
- JAK3 (Janus kinase 3)
- JAKMIP2 (janus kinase and microtubule interacting protein 2)
- KIT (KIT proto-oncogene, receptor tyrosine kinase)
- LEP (leptin)
- LEPR (leptin receptor)
- LY96 (lymphocyte antigen 96)
- MCL1 (MCL1 apoptosis regulator, BCL2 family member)
- MMP13 (matrix metallopeptidase 13)
- NRIP1 (nuclear receptor interacting protein 1)
- OSMR (oncostatin M receptor)
- PLD2 (phospholipase D2)
- PLG (plasminogen)
- PSEN1 (presenilin 1)
- PTAFR (platelet activating factor receptor)
- PTK2 (protein tyrosine kinase 2)
- PTPN1 (protein tyrosine phosphatase non-receptor type 1)
- PTPN6 (protein tyrosine phosphatase non-receptor type 6)
- PTPRC (protein tyrosine phosphatase receptor type C)
- RACK1 (receptor for activated C kinase 1)
- SAA1 (serum amyloid A1)
- SH2B1 (SH2B adaptor protein 1)
- SIRT2 (sirtuin 2)
- SOCS1 (suppressor of cytokine signaling 1)
- STAR (steroidogenic acute regulatory protein)
- STAT1 (signal transducer and activator of transcription 1)
- STAT3 (signal transducer and activator of transcription 3)
- STAT5B (signal transducer and activator of transcription 5B)
- STAT6 (signal transducer and activator of transcription 6)
- THPO (thrombopoietin)
- TP53 (tumor protein p53)
- TYK2 (tyrosine kinase 2)
